Disease: ATP1A3-associated neurological disorder
Species: Homo sapiens
Database: GenCC gene-disease validity submissions
Identifier: MONDO:0700002

Genes (1):
- ATP1A3 (ATPase Na+/K+ transporting subunit alpha 3): definitive (autosomal dominant, ClinGen) PMID:22842232 PMID:24983657; definitive (autosomal dominant, Illumina) PMID:22842232 PMID:24983657; strong (autosomal dominant, PanelApp Australia) PMID:15260953 PMID:22842232
